Relations of Homo sapiens GNB1 in curated interaction databases, through Pathway Commons

GNB1 interacts with AARSD1 (IntAct) [PMID 25036637]; ABCE1 (BioGRID) [PMID 25659154]; ACO2 (BioGRID) [PMID 27684187]; ADCY5 (BioGRID) [PMID 17110384]; ADCY6 (BioGRID) [PMID 17110384]; ADRA2A (BioGRID) [PMID 15782186]; ADRB2 (BioGRID) [PMID 15782186, 23798571, 28388416]; AFP (IntAct/BioGRID) [PMID 21988832]; AHCY (IntAct) [PMID 28877994]; AKT1 (BioGRID) [PMID 16027165, 19117013]; AKT2 (BioGRID) [PMID 26895380]; ANLN (BioGRID) [PMID 31586073]; AR (BioGRID) [PMID 32814769]; ARHGEF18 (BioGRID/HPRD) [PMID 14512443]; ARR3 (BioGRID) [PMID 36658650]; ARRB1 (BioGRID) [PMID 18729826, 32505358]; ARRB2 (BioGRID) [PMID 32505358]; ASXL1 (BioGRID) [PMID 32683582]; ATF6B (BIND) [PMID 15953418]; ATG16L1 (BioGRID) [PMID 30196744]; ATP5F1A (BioGRID) [PMID 35831314]; ATP6V1A (IntAct) [PMID 21674799]; ATP6V1B1 (BioGRID) [PMID 21674799]; ATXN10 (BioGRID) [PMID 16498633]; AVPR2 (BioGRID) [PMID 15782186].
GNB1 interacts with BAP1 (BioGRID) [PMID 35446349]; BIRC3 (BioGRID) [PMID 30948266]; BSG (BioGRID) [PMID 34709727]; BTK (BioGRID/HPRD) [PMID 7972043, 11698416]; CACNA1A (BIND/HPRD) [PMID 9009193, 9238069, 15953418]; CACNA1B (BIND/HPRD) [PMID 15953418]; CACNA1C (BIND/HPRD) [PMID 15953418]; CALCA (IntAct) [PMID 30209400]; CALCR (IntAct) [PMID 28437792]; CALCRL (IntAct) [PMID 30209400]; CAMK4 (IntAct/BioGRID) [PMID 32707033]; CANX (IntAct/BioGRID) [PMID 29568061]; CARS1 (BioGRID) [PMID 35831314]; CCDC8 (BioGRID) [PMID 24711643]; CCNF (BioGRID) [PMID 33729478]; CCT2 (IntAct/BioGRID) [PMID 26496610, 33961781, 35271311]; CCT3 (IntAct/BioGRID) [PMID 26496610, 33961781]; CCT4 (IntAct/BioGRID) [PMID 26496610, 33961781, 35271311]; CCT5 (IntAct/BioGRID) [PMID 19376773, 26496610, 33961781]; CCT6A (IntAct/BioGRID) [PMID 26496610, 33961781, 35271311]; CCT6B (BioGRID) [PMID 33961781]; CCT7 (IntAct/BioGRID) [PMID 26496610, 33961781]; CCT8 (IntAct/BioGRID) [PMID 26496610]; CD177 (IntAct) [PMID 21193407]; CD274 (BioGRID) [PMID 32941674].
GNB1 interacts with CD81 (IntAct/BioGRID) [PMID 30024968, 32900848, 35271311, 35831314]; CDC42 (BioGRID) [PMID 31478661]; CDKL2 (IntAct/BioGRID) [PMID 32707033]; CDKL3 (IntAct/BioGRID) [PMID 32707033]; CEP128 (IntAct/BioGRID) [PMID 26638075]; CFTR (IntAct) [PMID 29924966, 31324722]; CHMP4B (BioGRID) [PMID 31586073]; CHRM4 (IntAct) [PMID 29925945]; CLEC16A (BioGRID) [PMID 36538041]; CLEC4D (BioGRID) [PMID 34709727]; CLEC4E (BioGRID) [PMID 34709727]; CLPP (BioGRID) [PMID 32628020]; COMMD3 (IntAct/BioGRID) [PMID 30833792]; COPS5 (BioGRID) [PMID 31950832]; COX15 (IntAct/BioGRID) [PMID 29128334]; COX4I1 (BioGRID) [PMID 26344197]; CSNK1G1 (IntAct/BioGRID) [PMID 32707033]; CSNK1G2 (IntAct/BioGRID) [PMID 32707033]; CTBP1 (IntAct) [PMID 31041561]; CTNNA3 (IntAct/BioGRID) [PMID 32296183]; CTTN (IntAct) [PMID 28877994]; CUL3 (BioGRID) [PMID 34342229]; CUL4A (BioGRID) [PMID 25982117]; CYB5R3 (BioGRID) [PMID 31536960]; CYFIP1 (IntAct/BioGRID) [PMID 21988832].
GNB1 interacts with DDX39B (BioGRID) [PMID 35973989]; DISC1 (IntAct/BioGRID) [PMID 17043677, 29961565, 31413325]; DOT1L (BioGRID) [PMID 35850772]; DPF1 (IntAct) [PMID 32814053]; DRD2 (IntAct) [PMID 32528175]; DUSP9 (BioGRID) [PMID 27432908]; DYNC1I1 (BioGRID) [PMID 12359736]; DYNLT1 (BioGRID) [PMID 28718761]; ECT2 (BioGRID) [PMID 31586073]; EGLN3 (BioGRID) [PMID 26972000]; ELAVL1 (BioGRID) [PMID 19322201]; EPHA3 (IntAct/BioGRID) [PMID 35384245]; EPHA5 (IntAct/BioGRID) [PMID 35384245]; EPHA7 (IntAct/BioGRID) [PMID 21988832]; ERBB2 (IntAct) [PMID 24189400]; ESR1 (IntAct/BioGRID) [PMID 21182205, 26487511]; ESR2 (BioGRID) [PMID 29509190]; ESRRB (BioGRID) [PMID 24189400]; EXD2 (BioGRID) [PMID 32877691]; EZH2 (BioGRID) [PMID 36517590]; FGFR1 (BioGRID) [PMID 18022941]; FHIP2B (IntAct) [PMID 34882091]; FHL1 (BioGRID) [PMID 27765816]; FKBP8 (BioGRID) [PMID 32877691, 35271311]; FRK (IntAct/BioGRID) [PMID 32707033].
GNB1 interacts with FYN (BioGRID) [PMID 19917775]; GABBR1 (BioGRID) [PMID 16809021]; GLI1 (BioGRID) [PMID 26603838]; GLP1R (BioGRID) [PMID 25044020]; GNA11 (BioGRID) [PMID 22939629, 26344197, 35271311, 35831314]; GNA12 (BioGRID/HPRD) [PMID 7829508, 35271311]; GNA13 (BioGRID) [PMID 35271311]; GNAI1 (IntAct/BioGRID) [PMID 16371464, 22939629, 26126266, 28514442, 29899455, 31168089 and 3 more]; GNAI2 (IntAct/BioGRID) [PMID 16371464, 16782902, 19369209, 22939629, 29925945, 33961781]; GNAI3 (IntAct/BioGRID) [PMID 16371464, 22186894, 22939629, 26126266, 26186194, 28514442 and 2 more]; GNAO1 (IntAct/BioGRID) [PMID 29925951, 32505358, 35271311]; GNAQ (BioGRID) [PMID 26344197, 33961781, 35271311]; GNAS (BIND/IntAct/BioGRID) [PMID 15782186, 26186194, 28437792, 28514442, 30209400, 33961781 and 1 more]; GNB2 (BioGRID/HPRD) [PMID 12486123, 33961781]; GNB3 (BioGRID/HPRD) [PMID 12486123, 33961781]; GNB4 (BioGRID/HPRD) [PMID 12486123, 35271311]; GNB5 (BioGRID) [PMID 35271311]; GNG10 (BioGRID/HPRD) [PMID 7665596, 12486123, 12782285, 16301321, 19168127, 33961781 and 1 more]; GNG11 (BioGRID/HPRD) [PMID 7665596, 12486123, 12782285, 16301321, 19168127]; GNG12 (IntAct/BioGRID/HPRD) [PMID 12486123, 12782285, 16301321, 19168127, 26496610, 35271311]; GNG13 (BioGRID/HPRD) [PMID 10570481, 12486123, 12782285, 16301321, 19168127]; GNG2 (BIND/IntAct/DIP/BioGRID/HPRD) [PMID 7972043, 9238069, 9789084, 10339615, 10518015, 10744734 and 25 more]; GNG3 (IntAct/BioGRID/HPRD) [PMID 8636150, 11294873, 12486123, 12782285, 16301321, 19168127 and 2 more]; GNG4 (IntAct/BioGRID/HPRD) [PMID 7665596, 8636150, 12486123, 12782285, 19168127, 28514442]; GNG5 (IntAct/BioGRID/HPRD) [PMID 8636150, 12486123, 12782285, 19168127, 25416956, 33961781 and 1 more].
GNB1 interacts with GNG7 (BioGRID) [PMID 8636150, 12782285, 16301321, 19168127, 28087732, 33961781 and 1 more]; GNG8 (BioGRID/HPRD) [PMID 12486123, 12782285, 33961781]; GNGT1 (IntAct/DIP/BioGRID/HPRD) [PMID 8636150, 9789084, 12486123, 12782285, 19168127, 25675501 and 2 more]; GNGT2 (BioGRID/HPRD) [PMID 8636150, 9108307, 12486123, 19168127]; GRK2 (BioGRID/HPRD) [PMID 10744734, 15102938, 17548351]; GRM2 (IntAct) [PMID 34194039]; GSK3B (IntAct/BioGRID) [PMID 32707033]; HACD1 (IntAct/BioGRID) [PMID 28330616]; HACD3 (BioGRID) [PMID 35271311]; HADHB (BioGRID) [PMID 31536960]; HAPSTR1 (BioGRID) [PMID 33660365]; HASPIN (IntAct/BioGRID) [PMID 32707033]; HDAC4 (BioGRID/HPRD) [PMID 16221676, 31040226]; HDAC5 (BioGRID/HPRD) [PMID 16221676]; HDAC6 (BioGRID) [PMID 35676659]; HDLBP (BioGRID) [PMID 36244648]; HNRNPH1 (BioGRID) [PMID 26760575]; HOOK2 (IntAct) [PMID 34882091]; HSD17B10 (IntAct/BioGRID) [PMID 29128334]; HSPA1A (BioGRID) [PMID 32687490]; HSPA1B (BioGRID) [PMID 32687490]; HSPA2 (BioGRID) [PMID 33961781]; HSPA5 (BioGRID) [PMID 36042349]; HSPA7 (BioGRID) [PMID 32687490]; HSPA8 (BioGRID) [PMID 32687490, 33961781, 35831314].
GNB1 interacts with HSPA9 (BioGRID) [PMID 35831314]; HSPD1 (IntAct/BioGRID) [PMID 26496610, 35831314]; HTR1B (IntAct) [PMID 29925951]; HTT (IntAct) [PMID 17500595, 32814053]; IFITM1 (BioGRID) [PMID 34709727]; IFITM3 (BioGRID) [PMID 34709727]; INPP5D (IntAct) [PMID 31585087]; INPPL1 (IntAct) [PMID 31585087]; JUN (IntAct) [PMID 25609649]; KALRN (BioGRID) [PMID 10518015]; KCNJ3 (BioGRID/HPRD) [PMID 9108307, 12743112]; KCNJ6 (HPRD) [PMID 9108307]; KCTD17 (BioGRID) [PMID 34342229]; KCTD2 (BioGRID) [PMID 34342229]; KCTD5 (BioGRID) [PMID 34342229]; KIF14 (BioGRID) [PMID 31586073]; KIF20A (BioGRID) [PMID 31586073]; KIF23 (BioGRID) [PMID 31586073]; L1TD1 (IntAct) [PMID 25702638]; LAMP1 (BioGRID) [PMID 35271311]; LCOR (IntAct) [PMID 35914814]; LINC00632 (BioGRID) [PMID 36527092]; LMBR1L (BioGRID) [PMID 31073040]; MAD2L2 (IntAct/BioGRID) [PMID 29656893]; MAP3K3 (IntAct) [PMID 14743216].
GNB1 interacts with MAPT (IntAct/BioGRID) [PMID 26269332, 29382714, 35063084]; MAVS (BioGRID) [PMID 35733260]; MCC (IntAct) [PMID 17353931]; MCF2 (BioGRID/HPRD) [PMID 10518015]; MCF2L (BioGRID) [PMID 10518015]; MDM2 (BioGRID) [PMID 36503900]; MED9 (BioGRID) [PMID 27684187]; MET (IntAct/BioGRID) [PMID 35384245]; METAP2 (BioGRID) [PMID 35271311]; MGST1 (BioGRID) [PMID 31536960]; MLF1 (IntAct) [PMID 25036637]; MLF2 (IntAct) [PMID 25036637]; MOV10 (IntAct/BioGRID) [PMID 30833792]; MRGPRX1 (BioGRID) [PMID 15782186]; MST1R (IntAct/BioGRID) [PMID 35384245]; MTFR1 (BioGRID) [PMID 33961781]; MTNR1A (IntAct/BioGRID/HPRD) [PMID 17215244, 26514267]; MTNR1B (HPRD) [PMID 17215244]; MTOR (BioGRID) [PMID 24462769]; MYC (BioGRID) [PMID 35013218, 36424410]; MYCN (BioGRID) [PMID 35013218]; NAPA (IntAct) [PMID 28877994]; NAPG (IntAct) [PMID 28877994]; NCF2 (IntAct/BioGRID) [PMID 16782902]; NDN (IntAct/BioGRID) [PMID 32529326].
GNB1 interacts with NME2 (HPRD) [PMID 12486123]; NMRAL1 (BioGRID) [PMID 31796584]; NOL11 (IntAct/BioGRID) [PMID 21988832]; NR3C1 (BioGRID) [PMID 15955845]; NR4A3 (IntAct) [PMID 31585087]; NRP1 (BioGRID) [PMID 34709727]; NTRK1 (BioGRID) [PMID 25921289]; NTRK2 (IntAct/BioGRID) [PMID 35384245]; NTSR1 (IntAct) [PMID 31243364]; NUDCD3 (IntAct) [PMID 25036637]; NUPR1 (BioGRID) [PMID 32780723]; OCIAD1 (BioGRID) [PMID 32877691]; P4HB (IntAct) [PMID 32814053]; PAK1 (BioGRID) [PMID 12887923]; PAN2 (BioGRID) [PMID 23398456]; PAQR3 (BioGRID) [PMID 33549845]; PATJ (IntAct) [PMID 28514442]; PDCL (BIND/IntAct/BioGRID/HPRD) [PMID 15889144, 19376773, 25675501, 26496610, 33961781, 34342229 and 1 more]; PDGFRA (IntAct/BioGRID) [PMID 35384245]; PDLIM7 (IntAct/BioGRID) [PMID 26496610]; PDPK1 (BioGRID) [PMID 36503900]; PFDN1 (IntAct/BioGRID) [PMID 26496610, 33961781]; PFDN5 (IntAct/BioGRID) [PMID 25036637, 33961781]; PGAM2 (BioGRID) [PMID 33961781]; PHGDH (IntAct) [PMID 28877994].
GNB1 interacts with PIK3CA (BioGRID) [PMID 19117013]; PIK3CB (BioGRID) [PMID 26895380]; PIK3R1 (BioGRID) [PMID 19117013]; PIM3 (IntAct/BioGRID) [PMID 32707033]; PKD1 (BioGRID) [PMID 9792824]; PLEKHA4 (BioGRID) [PMID 31091453]; PLEKHA7 (IntAct) [PMID 28877994]; PLEKHG2 (BioGRID) [PMID 18045877, 27765816]; PMAIP1 (BioGRID) [PMID 32913203]; POLR2A (IntAct) [PMID 36841480]; PPIE (BioGRID) [PMID 27684187]; PPP1CA (BioGRID) [PMID 28615442]; PPP1CB (BioGRID) [PMID 28615442]; PPP1CC (BioGRID) [PMID 28615442, 30344098]; PRKCB (BioGRID) [PMID 31634457, 36503900]; PRKCI (BioGRID) [PMID 35831314]; PRKD1 (IntAct/BioGRID) [PMID 31980649]; PRKN (BioGRID) [PMID 35256949]; PSMB9 (IntAct/BioGRID) [PMID 30833792]; PSMD2 (IntAct) [PMID 25036637]; PSMD3 (BioGRID) [PMID 35831314]; PTGES3L-AARSD1 (IntAct) [PMID 25036637]; PTH1R (HPRD) [PMID 16099817]; PTK2 (BioGRID) [PMID 19917775]; RACK1 (BioGRID/HPRD) [PMID 12359736, 18596232, 19917775, 22065575].
GNB1 interacts with RAD18 (BioGRID) [PMID 27377895]; RADIL (BioGRID) [PMID 20048162]; RAF1 (BioGRID) [PMID 36244648]; RAMP1 (IntAct) [PMID 30209400]; RAP1A (BioGRID) [PMID 20048162]; RASD1 (BioGRID/HPRD) [PMID 16225846]; RASD2 (BioGRID) [PMID 19255495]; RBM39 (BioGRID) [PMID 28302793]; RGS6 (BioGRID) [PMID 10339615]; RICTOR (BioGRID) [PMID 24462769]; RIPK3 (IntAct) [PMID 14743216]; RNF213 (IntAct/BioGRID) [PMID 30833792]; RNF8 (BioGRID) [PMID 35831895]; RPN1 (IntAct) [PMID 28877994]; RPRD1B (IntAct) [PMID 28877994]; RPSA (IntAct) [PMID 28877994]; RPTOR (BioGRID) [PMID 24462769]; RRBP1 (IntAct) [PMID 28877994]; RSPRY1 (IntAct) [PMID 28877994]; RYBP (IntAct/BioGRID) [PMID 34316702]; SAFB (IntAct) [PMID 28877994]; SAMM50 (BioGRID) [PMID 32877691]; SCAMP1 (BioGRID) [PMID 35271311]; SCAMP2 (BioGRID) [PMID 35271311]; SDC4 (IntAct) [PMID 28877994].
GNB1 interacts with SEC13 (IntAct) [PMID 28877994]; SEC23A (IntAct) [PMID 28877994]; SEC23B (IntAct) [PMID 28877994]; SEC24C (IntAct) [PMID 28877994]; SEC61B (BioGRID) [PMID 35271311]; SEH1L (IntAct) [PMID 28877994]; SEMA7A (IntAct) [PMID 28877994]; SEPHS1 (IntAct) [PMID 28877994]; SEPTIN2 (IntAct) [PMID 28877994]; SEPTIN7 (IntAct) [PMID 28877994]; SERPINH1 (IntAct) [PMID 28877994]; SET (IntAct) [PMID 28877994]; SETD1A (IntAct) [PMID 28877994]; SF1 (IntAct) [PMID 28877994]; SFPQ (IntAct) [PMID 28877994]; SGF29 (IntAct) [PMID 28877994]; SGTA (IntAct) [PMID 28877994]; SH3GL1 (IntAct) [PMID 28877994]; SH3KBP1 (IntAct) [PMID 28877994]; SHC2 (IntAct) [PMID 31585087]; SHC4 (IntAct) [PMID 31585087]; SHKBP1 (IntAct) [PMID 28877994]; SIPA1L3 (IntAct) [PMID 28877994]; SLA (IntAct) [PMID 31585087]; SLBP (IntAct) [PMID 28877994].
GNB1 interacts with SLC16A11 (IntAct) [PMID 28666119]; SLC1A5 (BioGRID) [PMID 35271311]; SMN1 (IntAct) [PMID 28877994]; SMN2 (IntAct) [PMID 28877994]; SMO (IntAct/BioGRID) [PMID 31168089]; SMTN (IntAct) [PMID 28877994]; SMURF1 (BioGRID) [PMID 34662580]; SNCA (IntAct/BioGRID) [PMID 18614564]; SNRNP70 (IntAct) [PMID 28877994]; SNW1 (IntAct) [PMID 28877994]; SNX9 (IntAct) [PMID 28877994]; SOD1 (IntAct/BioGRID) [PMID 29128334]; SORBS1 (IntAct) [PMID 28877994]; SORBS2 (IntAct) [PMID 28877994]; SPAG1 (BioGRID) [PMID 16368546]; SPG11 (IntAct) [PMID 36096339]; SPINT1 (IntAct) [PMID 28877994]; SPTAN1 (IntAct) [PMID 28877994]; SPTBN1 (IntAct) [PMID 28877994]; SQSTM1 (IntAct/BioGRID) [PMID 28877994, 30581152]; SRC (IntAct) [PMID 28877994, 31585087]; SRRM2 (IntAct) [PMID 28877994]; SRRT (IntAct) [PMID 28877994]; SSR1 (IntAct) [PMID 28877994]; STAP1 (IntAct) [PMID 31585087].
GNB1 interacts with STAP2 (IntAct) [PMID 31585087]; STIP1 (IntAct) [PMID 25036637]; STOML2 (IntAct) [PMID 28877994]; STON2 (IntAct) [PMID 28877994]; SVIL (BioGRID) [PMID 12202484]; SYNPO (IntAct/BioGRID) [PMID 26496610]; SYVN1 (BioGRID) [PMID 31056421]; TAF6 (BioGRID) [PMID 35831314]; TBCK (IntAct/BioGRID) [PMID 32707033]; TBXA2R (BioGRID) [PMID 12399457, 15782186]; TCP1 (IntAct/BioGRID) [PMID 26496610, 33961781]; TFCP2 (BioGRID) [PMID 31501420]; TIPARP (BioGRID) [PMID 35439318]; TMPRSS11B (BioGRID) [PMID 34709727]; TMPRSS2 (BioGRID) [PMID 34709727]; TNIP2 (BioGRID) [PMID 27609421]; TNS2 (IntAct) [PMID 31585087]; TNS3 (IntAct) [PMID 31585087]; TP53I11 (BioGRID) [PMID 35271311]; TRIM25 (IntAct/BioGRID) [PMID 22810585, 29117863]; TRIM26 (BioGRID) [PMID 33869196]; TRIM28 (BioGRID) [PMID 29955894]; TRIM31 (BioGRID) [PMID 34650049]; TRIM37 (BioGRID) [PMID 33194618]; TRIM67 (BioGRID) [PMID 36215168].
GNB1 interacts with TRIM9 (BioGRID) [PMID 33378226]; TUBA1B (HPRD) [PMID 8308009, 12486123]; TUBB8 (BioGRID) [PMID 33961781]; TWF1 (IntAct/BioGRID) [PMID 32707033]; TXK (IntAct) [PMID 31585087]; TYK2 (IntAct) [PMID 31585087]; UBE2O (BioGRID) [PMID 36273042]; UBQLN1 (BioGRID) [PMID 14662753]; UQCRB (BioGRID) [PMID 27684187]; USP14 (BioGRID) [PMID 30425250]; VAC14 (IntAct/BioGRID) [PMID 32296183]; VAPA (BioGRID) [PMID 35271311]; VAPB (BioGRID) [PMID 35271311]; VAV1 (IntAct) [PMID 31585087]; VCAM1 (IntAct/BioGRID) [PMID 19738201, 22623428]; VDAC1 (BioGRID) [PMID 31536960]; VDAC2 (BioGRID) [PMID 31536960]; VDAC3 (BioGRID) [PMID 31536960]; VIRMA (BioGRID) [PMID 29507755]; WDR26 (BioGRID) [PMID 22065575, 23625927, 26895380]; WDR76 (BioGRID) [PMID 31353912]; XPO1 (BioGRID) [PMID 26673895]; YAP1 (BioGRID) [PMID 31501420]; YWHAE (BioGRID) [PMID 36503900]; ZAP70 (IntAct) [PMID 31585087].
GNB1 interacts with ZBTB18 (IntAct) [PMID 35800763]; ZDHHC5 (IntAct) [PMID 31402609]; ZRANB1 (BioGRID) [PMID 35944360].
GNB1 is in a complex with ADGRG1 (CORUM) [PMID 15004227]; BTK (CORUM) [PMID 7972043]; CACNA1A (CORUM) [PMID 9238069]; CD81 (CORUM) [PMID 15004227]; CXCR4 (CORUM) [PMID 16172123]; GNA11 (CORUM) [PMID 15004227]; GNAI1 (CORUM) [PMID 25733868]; GNAI2 (CORUM) [PMID 16172123]; GNAQ (CORUM) [PMID 15004227]; GNAS (CORUM) [PMID 15782186, 25733868]; GNG10 (CORUM) [PMID 25733868]; GNG11 (CORUM) [PMID 25733868]; GNG12 (CORUM) [PMID 25733868]; GNG13 (CORUM) [PMID 25733868]; GNG2 (CORUM) [PMID 7972043, 9238069, 10518015, 15782186, 16099817, 16221676 and 2 more]; GNG3 (CORUM) [PMID 25733868]; GNG4 (CORUM) [PMID 25733868]; GNG5 (CORUM) [PMID 25733868]; GNG7 (CORUM) [PMID 25733868]; GNG8 (CORUM) [PMID 25733868]; GNGT1 (CORUM) [PMID 9739091, 25733868]; HDAC4 (CORUM) [PMID 16221676]; HDAC5 (CORUM) [PMID 16221676]; IGF1R (CORUM) [PMID 16172123]; KCTD12 (CORUM) [PMID 24836506].
GNB1 is in a complex with KCTD16 (CORUM) [PMID 24836506]; KCTD8 (CORUM) [PMID 24836506]; MCF2 (CORUM) [PMID 10518015]; PTH1R (CORUM) [PMID 16099817].